Organism: Homo sapiens
Source: Gene Ontology annotations
Aspect: biological process
Evidence codes: IEA electronic annotation; ISS sequence or structural similarity

Genes annotated directly (3):
- NOTCH1 (notch receptor 1): involved in, IEA
- JAG1 (jagged canonical Notch ligand 1): involved in, IEA
- TFAP2B (transcription factor AP-2 beta): involved in, ISS; IEA

Further genes annotated to more specific terms (9):
POU3F3, PKD2, WNK4, CALB1, PAX8, PAX2, KLHL3, UMOD, PKD1

GO term: distal tubule development
The process whose specific outcome is the progression of the distal tubule over time, from its formation to the mature structure. In mammals, the distal tubule is a nephron tubule that begins at the macula densa and extends to the connecting tubule.
Identifier: GO:0072017
Parent terms: is a nephron tubule development
Child terms with annotated genes: thick ascending limb development (2); distal convoluted tubule development (5); distal tubule morphogenesis (3); metanephric distal tubule development (7)
